Set: otolith morphogenesis
Species: Danio rerio
Database: FishEnrichr library Phenotype GeneRIF
Set type: genes linked to the term through PubMed papers that mention both

Genes (10):
- chd7 (chromodomain helicase DNA binding protein 7)
- slc26a2 (solute carrier family 26 member 2)
- foxj1a (forkhead box J1a)
- wnt3a (wingless-type MMTV integration site family, member 3A)
- tgfb1a (transforming growth factor, beta 1a)
- pcsk7 (proprotein convertase subtilisin/kexin type 7)
- grhl2b (grainyhead like transcription factor 2b)
- wnt8a (wingless-type MMTV integration site family, member 8a)
- ctnnb1 (catenin beta 1)
- daw1 (dynein assembly factor with WD repeats 1)
